Gene set: regulation of exosomal secretion
Species: Homo sapiens
Database: Harmonizome dataset GO Biological Process Annotations 2015
Description: Any process that modulates the frequency, rate or extent of exosomal secretion. (Gene Ontology, GO_1903541)
Link: http://amigo.geneontology.org/amigo/term/GO:1903541
Set type: biological process

Genes (13):
CHMP2A, CHMP6, HGS, PDCD6IP, RAB7A, SDC1, SDC4, SDCBP, SNF8, STAM, TSG101, VPS4A, VPS4B
